Disease: Acute Coronary Syndrome
Species: Homo sapiens
Database: DisGeNET, all sources
UMLS: C0948089
Class: Disease or Syndrome

Score 0.3 or more (33):
CRP, IL6, TNNI3, MMP9, PAPPA, TNF, PON1, TLR4, HSPD1, ITGB3, FASN, TNNT2, ACTG1, ARHGDIB, SERPINC1, CAPZB, CKB, CKM, ENO1, GAPDH, PDIA3, GSN, GSTP1, HSPA8, LDHB,
PSMB1, SOD2, TPM4, VCL, VIM, TUBB1, TUBA1C, RAB7B

Score 0.1 to 0.3 (34):
PLA2G7, CST3, APOE, LPA, ADCY9, BTD, SCARB1, CYP3A7, CYP2C19, CYP3A51P, ACE, CELSR2, FHIT, GABRB1, MPO, NOS3, SERPINA5, TP53BP1, UGT2B7, GDF15, ARPC1A, PLA2G15, ACSS2, P2RY12, TMEM231,
ACCS, FRMD5, FAM114A1, GLCCI1, PCSK9, CASTOR3P, TOMM5, CATSPER2P1, CYP3A7-CYP3A51P

Score below 0.1, mostly text-mined (372):
ALB, CD40, F3, NPPB, CETP, ABCB1, APOA1, OLR1, BDNF, CAD, CD40LG, IL18, LDLR, MMP2, FOXP3, ADRB2, EDN1, F10, IL1B, IL10, ITGA2B, SERPINE1, PLA2G2A, PPARG, PTX3,
TGFB1, VASP, VWF, PPIG, ADIPOQ, IL37, CXCL16, BSG, CX3CR1, DPP4, F2R, HLA-DRB1, CCN1, IL1RN, CIITA, MMP1, MMP3, MTHFR, P2RY1, PCYT1A, PLA2G1B, PLXNA2, PPARA, PTGS1, PTGS2,
S100A9, CCL2, SELP, SPP1, ST2, THBD, TNFSF4, TNFRSF4, VEGFA, PLA2G6, MMRN1, MIR146A, ADRB1, AGT, AGTR1, ALDH2, ALOX5AP, APCS, APOB, VPS51, CD14, CD28, CHGA, CPB2, MAPK14,
CYP2B6, CYP3A4, F2, FABP3, GLP1R, GPT, IFNA1, IFNA13, IGF1, IL2RA, CXCL8, TNFRSF9, IL17A, ISG20, KDR, LCAT, LCN2, LGALS3, SH2D1A, MSR1, MT-CO1, MT-CO2, NFKB1, NPPA, NRDC,
TNFRSF11B, PLAT, REN, S100A12, CXCL12, SELPLG, TIMP2, TLR2, TTR, APLN, SELENBP1, LIPG, BET1, FSTL1, ACSL6, ANGPTL2, SMUG1, MTHFD1L, GREM1, FOXD3, ACSL5, IL17D, RCBTB1, EHMT1, NLRP3,
ZNF746, IL27, BPIFA4P, GOLGA6A, ENHO, MIR122, MIR21, MIR223, MIR499A, CERNA3, MTCO2P12, ABO, ACADS, ADAM10, ADRA2B, AKT1, ALCAM, ALOX5, ANGPT2, ANXA1, ANXA5, APOC3, FAS, FASLG, ARSA,
ATM, AVP, B2M, BCL2, BGN, BRCA1, CASP1, CD247, CD80, CD34, CD36, CD68, CD70, CDH6, CLU, CCR5, CP, CTSB, CTSD, CYBA, CYP1A1, CYP2C9, CYP2D6, CYP3A5, DBP,
EGFR, EGR1, EPHX2, F7, F12, FABP4, FAP, FBLN1, FGB, FLT1, GAS6, GCK, GEM, CBLIF, GJA4, GLS, GNB3, GPX1, NR3C1, HGF, HLA-A, HLA-B, HMGB1, HMOX1, HRH2,
HSPA1A, HSPA4, ICAM1, IGFBP4, IL1A, IL2, IL7, IL7R, IL9, IL15, IRF5, IRS1, JAK2, JUP, KIR3DL1, KLK1, RPSA, LEP, LGALS3BP, FADS1, LRP1, LRP2, CYP4F3, MAZ, MB,
MBL2, MIF, NR3C2, MMP8, NDUFC2, NPPC, NPR1, NPR2, NPR3, SERPINB2, PECAM1, SERPINF1, PI3, PLA2G4A, PLG, POR, PPBP, PRG2, MAPK8, PTGER2, PTH, PTPRA, S100A8, CCL19, CCL21,
CXCL5, SELE, SELL, SHBG, SRI, SREBF2, STAT3, STAT5A, STAT5B, ABCC8, TRA, TERC, TFPI, TGM2, TIMP1, TNNI1, TRAF1, TYR, UCP2, UMOD, VCAM1, LAP, CUBN, FGF23, FZD4,
SOCS1, TNFRSF11A, PROZ, PER2, F2RL3, SLC33A1, FADS2, ADAMTS4, HDAC9, MVP, SLC23A2, ABCB6, AKR1A1, TFG, KLF2, CARM1, HPSE, UGT2A1, RIPK3, ADAMTS7, MRAS, DKK1, WDTC1, TBC1D9, MPRIP,
CLEC16A, SIRT1, LPAR3, PADI4, AMACR, KCNE5, SULT4A1, POU2F3, PTPN22, HAVCR1, FETUB, TBX21, MBL3P, GP6, CLEC1B, TERF2IP, DGCR8, CCHCR1, ELOVL2, APOM, MYDGF, RETN, STARD7, HAMP, NLRC4,
CARD18, ACE2, UBL5, LGR6, HPSE2, VSIR, RUSF1, CRTC3, VKORC1, FTO, APOO, DHX40, ECHDC3, ABCC11, DNER, CARD16, FCRL3, MRGPRX3, MRGPRX4, GPR151, SCA9, PLB1, OXER1, KIF6, GPRC6A,
MRGPRX1, TREML4, PEAR1, MIR126, MIR150, MIR15A, MIR186, MIR19B1, MIR224, MIR29B1, MIR29B2, CARD17P, VN1R17P, GPR166P, MIR330, MIR486-1, MIR605, MIR208B, MIR3149, PGR-AS1, EMSLR, LINC02605
